MP_ABNORMAL_PLATELET_CALCIUM_LEVEL
Mus musculus, MSigDB 2026.2.Mm, Mammalian Phenotype Ontology

anomaly in the amount in the platelet of calcium

Exact source: MP:0004865

Members (5):
- Bloc1s4 (biogenesis of lysosomal organelles complex-1, subunit 4, cappuccino)
- Fcer1g (Fc receptor, IgE, high affinity I, gamma polypeptide)
- Orai1 (ORAI calcium release-activated calcium modulator 1)
- Pik3cg (phosphatidylinositol-4,5-bisphosphate 3-kinase catalytic subunit gamma)
- Ptgs2 (prostaglandin-endoperoxide synthase 2)
